Signature: FGF1 PATHWAY
Species: Homo sapiens
Database: PTMsigDB
Category: NetPath pathway sites

Proteins with sites that go up (37):
- AP1B1 (adaptor related protein complex 1 subunit beta 1): Y6 up
- AP2B1 (adaptor related protein complex 2 subunit beta 1): Y6 up
- APP (amyloid beta precursor protein): Y757 up
- CDK1 (cyclin dependent kinase 1): T14 up; Y15 up
- CDV3 (CDV3 homolog): Y190 up
- CLINT1 (clathrin interactor 1): Y293 up
- CTTN (cortactin): Y421 up; Y470 up; Y486 up
- DLG3 (discs large MAGUK scaffold protein 3): Y673 up
- DOK2 (docking protein 2): Y299 up
- FGFR1 (fibroblast growth factor receptor 1): S777 up
- FLOT2 (flotillin 2): Y241 up
- FRS2 (fibroblast growth factor receptor substrate 2): T132 up; T135 up; T138 up; T455 up; T458 up; T463 up
- GSK3B (glycogen synthase kinase 3 beta): S9 up
- HGS (hepatocyte growth factor-regulated tyrosine kinase substrate): Y132 up
- INPPL1 (inositol polyphosphate phosphatase like 1): Y886 up; Y986 up
- JAK2 (Janus kinase 2): Y1007 up; Y1008 up
- LAMTOR1 (late endosomal/lysosomal adaptor, MAPK and MTOR activator 1): Y40 up
- MAP2K4 (mitogen-activated protein kinase kinase 4): T261 up
- PDLIM3 (PDZ and LIM domain 3): Y361 up
- PKP4 (plakophilin 4): Y420 up
- PTPN18 (protein tyrosine phosphatase non-receptor type 18): Y389 up
- PTTG1IP (PTTG1 interacting protein): Y174 up
- RAB11A (RAB11A, member RAS oncogene family): Y8 up
- RPS6KA3 (ribosomal protein S6 kinase A3): Y707 up
- RPS6KB1 (ribosomal protein S6 kinase B1): S434 up; T444 up
- SCAMP1 (secretory carrier membrane protein 1): Y73 up
- SCAMP3 (secretory carrier membrane protein 3): Y83 up; Y86 up
- SDC1 (syndecan 1): Y299 up; Y309 up
- SLAMF7 (SLAM family member 7): Y304 up
- SLC38A5 (solute carrier family 38 member 5): Y19 up
- SLC7A6 (solute carrier family 7 member 6): Y13 up
- STAM2 (signal transducing adaptor molecule 2): Y374 up
- TFRC (transferrin receptor): Y20 up
- TMEM63B (transmembrane protein 63B): Y106 up; Y93 up
- TNS3 (tensin 3): Y780 up
- TOM1L2 (target of myb1 like 2 membrane trafficking protein): Y404 up
- TPCN1 (two pore segment channel 1): Y62 up

Proteins with sites that go down (1):
- FGF1 (fibroblast growth factor 1): S131 down
